# error-prone translesion synthesis (GO:0042276)

Organism: Homo sapiens
Source: miEAA, GO Annotations indirect mature

microRNAs (146):
hsa-miR-4786-3p, hsa-miR-186-5p, hsa-miR-30c-5p, hsa-miR-625-5p, hsa-miR-150-5p, hsa-miR-218-5p, hsa-miR-5010-5p, hsa-miR-4673, hsa-miR-363-3p, hsa-miR-1304-5p, hsa-miR-4447, hsa-miR-346, hsa-miR-548l, hsa-miR-2053, hsa-miR-203a-3p, hsa-miR-20b-5p, hsa-miR-219a-1-3p, hsa-miR-155-5p, hsa-miR-3945, hsa-miR-4645-5p, hsa-miR-4255, hsa-miR-455-5p, hsa-miR-122b-5p, hsa-miR-136-5p, hsa-miR-501-5p,
hsa-miR-1468-3p, hsa-miR-5698, hsa-miR-4470, hsa-miR-3976, hsa-miR-3926, hsa-miR-96-5p, hsa-miR-6854-5p, hsa-miR-135b-5p, hsa-miR-331-5p, hsa-miR-1324, hsa-miR-7111-5p, hsa-miR-135a-5p, hsa-miR-15a-5p, hsa-miR-4723-5p, hsa-miR-765, hsa-miR-6870-5p, hsa-miR-519d-3p, hsa-miR-92a-3p, hsa-miR-517-5p, hsa-miR-4760-5p, hsa-miR-6780b-3p, hsa-miR-30d-5p, hsa-miR-93-5p, hsa-miR-27b-5p, hsa-miR-1229-3p,
hsa-miR-632, hsa-miR-8054, hsa-miR-6765-5p, hsa-miR-8061, hsa-miR-29a-3p, hsa-miR-30b-5p, hsa-miR-548g-5p, hsa-miR-1231, hsa-miR-513b-3p, hsa-miR-192-5p, hsa-miR-132-3p, hsa-miR-548aj-5p, hsa-miR-340-5p, hsa-miR-32-5p, hsa-miR-548av-5p, hsa-miR-3163, hsa-miR-30a-5p, hsa-miR-4472, hsa-miR-6868-3p, hsa-miR-575, hsa-miR-5694, hsa-miR-2113, hsa-miR-124-3p, hsa-miR-548s, hsa-miR-1827,
hsa-miR-6864-3p, hsa-let-7b-5p, hsa-miR-1277-5p, hsa-miR-3166, hsa-miR-8066, hsa-miR-222-3p, hsa-miR-187-3p, hsa-miR-4253, hsa-miR-548f-5p, hsa-miR-4694-3p, hsa-miR-3190-5p, hsa-miR-5197-5p, hsa-miR-548aw, hsa-miR-4786-5p, hsa-miR-4288, hsa-miR-6825-5p, hsa-miR-744-5p, hsa-miR-16-5p, hsa-miR-142-3p, hsa-miR-215-5p, hsa-miR-7106-5p, hsa-miR-4665-5p, hsa-miR-107, hsa-miR-942-5p, hsa-miR-4676-5p,
hsa-miR-367-3p, hsa-miR-19a-3p, hsa-miR-103a-3p, hsa-miR-5681b, hsa-miR-92b-3p, hsa-miR-5197-3p, hsa-miR-17-5p, hsa-miR-106b-5p, hsa-miR-6505-5p, hsa-miR-4525, hsa-miR-6862-5p, hsa-miR-1279, hsa-miR-183-5p, hsa-miR-3662, hsa-miR-1296-3p, hsa-miR-4678, hsa-miR-4282, hsa-miR-130b-5p, hsa-miR-5583-3p, hsa-miR-335-5p, hsa-miR-4481, hsa-miR-3672, hsa-miR-376a-5p, hsa-miR-149-5p, hsa-miR-4745-5p,
hsa-miR-1275, hsa-miR-1251-5p, hsa-miR-383-3p, hsa-miR-1237-3p, hsa-miR-759, hsa-miR-124-5p, hsa-miR-21-5p, hsa-miR-25-3p, hsa-miR-5010-3p, hsa-miR-4693-3p, hsa-miR-769-5p, hsa-miR-193b-3p, hsa-miR-30e-5p, hsa-miR-6849-3p, hsa-miR-569, hsa-miR-3152-3p, hsa-miR-548x-5p, hsa-miR-19b-3p, hsa-miR-548k, hsa-miR-889-3p, hsa-miR-20a-5p
